Transcription factor: SOHLH2 (spermatogenesis and oogenesis specific basic helix-loop-helix 2)
Species: Homo sapiens
Database: ChEA3, ARCHS4 co-expression library
Content: the 300 genes whose expression follows the factor's most closely across public RNA-seq samples

Co-expressed genes (300):
DNAJB7, ARAFP2, RPS26P52, ZNF730, CST13P, TDRP, SCP2D1, ANKRD26P1, OOEP, EBLN1, OOSP2, WEE2, BTG4, SPMAP2L, TUBB8P7, TRIM77, NLRP9, KPNA7, OR8G5, DPPA3, GDF9, DPPA5, BCL2L10, OOSP1, ACCSL,
CFAP58, NLRP13, ZNF840P, ACTL8, COX8C, TRIM77BP, SUMO1P3, NLRP4, DPPA3P2, REC114, TUBB7P, PTTG1, BOD1, FAM220A, TUBB8B, TUBB8, EIF4A3P1, CLCN3P1, ATXN3L, SUMO1, FIGLA, ZP4, TUBB8P4, NCAPD2P1, MOV10L1,
TUBBP5, OR2H1, HSF2BP, TUBB8P9, TUBB8P10, RSL24D1P5, RPL23AP68, NLRP11, ABCC6P1, GEMIN5, IL6RP1, HPSE2, TPRXL, ZP2, ADAD1, PAIP1, IGHEP1, PCP4L1, ZAR1L, DLGAP5, SSU72L3, H1-1, HNRNPA1P8, GTF2A1L, USP17L23,
DNMT1, IZUMO1R, ZC2HC1B, CLCN3, TMCO2, SH2D4A, ARMC2, PADI6, SUMO1P2, TUBB8P6, TECTA, FUCA1P1, OR4F2P, PROSER1, UBXN8, USP2, SPDYC, NLRP5, ZAR1, OR1N1, OR51A8P, HPF1, AURKA, ZNF215, KHDC3L,
PCNA, UNC13C, TCL1A, OTX2, NAA11, EQTN, ITGB1BP1, FAM13A, HENMT1, OR2M3, SVOPL, TENT4A, CYP2C60P, OR4F8P, PKD1L3, SLC6A5, MTATP6P9, ZP3, BMP15, IGKV2D-19, DCDC2, OR4F21, UHRF1, TUBB8P8, UBE2Q2,
SUPT20HL2, ESF1, DEPDC7, CDK7, CNBD1, RBM46, PDE8B, MKRN6P, IPO8, RIIAD1, SPATA31C1, PABPN1L, H1-8, MTCO1P43, FAM228A, MSRA, SASS6, ZSWIM3, OR7E104P, GABRR3, SKP2, PARL, GPR39, MOS, ALG1L15P,
ZNF92P2, GNA14, ESCO2, MTND2P20, KIF18BP1, MRPS28, TDRD1, ERICH2, MICAL2, CUL5, ZNF705D, RNF34, PHEX, IL17B, NANOS1, HMGB1P18, PNLDC1, SPACA4, CCNB3, ART2P, AURKC, IQUB, SAXO1, SLC25A5P1, RBMX2,
SPDL1, STAG3, CCZ1B, GLYATL3, TLE6, SLC38A8, DMRTB1, OCM2, GAPDHS, OR1E2, ARB2BP, GTSF1, DAZL, OR8G3, KDM1B, CCZ1, SKOR1, RPS26P30, BMP6, SSX2IP, SLC6A21P, PLEK2, OR7E24, CHEK1, TUBB8P11,
CNOT8, GTSF1L, FTLP18, LDHAL6A, UNKL, SYCP2, SMIM10L1, IWS1, NSMCE4A, TDRD6, ZNF155, RNF38, EIF3KP2, HYLS1, NIPA2P1, USP6, ASS1P11, NLRP2, CCDC25, FKBP6, HDGFL1, MTMR3, CCDC27, PRELID2, TOPAZ1,
SH2D4B, CCDC73, DCDC2C, FOXO1B, TNFSF12-TNFSF13, DDX10, OR2T4, POTEH, CLK3P2, LIMA1, CCDC15, KCNK9, TMEM191A, PRM1, SYCP2L, NOC3L, FBXW12, GYG1, GNAT2, PDE6C, CT45A6, DAW1, INTS8, MTCO2P7, RNF17,
RGS22, DNAI7, SUGCT, B3GNT2, GPR37, PRR15, PRDM10, ZNF723, GGACT, WFDC10A, ZNF606, EIF4E1B, FTHL17, OR8B9P, ZNF72BP, TAFA4, ESRP1, ACSBG2, WDR82P1, TUBAL3, PDCL3, TSPY11P, CCNB1, NLRP14, POLB,
VENTXP3, CENPP, HHLA2, CCDC169-SOHLH2, AUNIP, SUMO1P4, DSCR8, RBBP7, CPSF4L, GAB1, TICRR, GNPDA2, DDX4, EMX1, SLC35G1, CNOT11, ZFPM2, TRIM60, CCDC6, GXYLT1P6, TRIM6, PARP16, NCOR1P1, TULP3, KIF4A
